GO term: tRNA methyltransferase complex
Species: Xenopus tropicalis
Database: Gene Ontology annotations
Description: A multimeric protein complex involved in the methylation of specific nucleotides in tRNA.
Identifier: GO:0043527
Parent terms: is a methyltransferase complex
Child terms with annotated genes: tRNA (m1A) methyltransferase complex (3); tRNA (m2G10) methyltransferase complex (1); tRNA (m7G46) methyltransferase complex (1)
Aspect: cellular component
Evidence codes: IBA biological aspect of ancestor; IEA electronic annotation

Genes annotated directly (6):
- mettl1 (methyltransferase 1, tRNA methylguanosine): part of, IBA
- thumpd3 (THUMP domain containing 3): part of, IEA
- thumpd2 (THUMP domain containing 2): part of, IEA
- wdr4 (WD repeat domain 4): part of, IBA
- trmt11 (tRNA methyltransferase 11 homolog): part of, IEA
- mettl1-B: part of, IBA

Further genes annotated to more specific terms (4):
trmt61b, trmt6, trmt112, trmt61a
